# mRNA m(6)A methyltransferase activity

Organism: Bos taurus
Source: Gene Ontology annotations
Aspect: molecular function
Evidence codes: IBA biological aspect of ancestor; IEA electronic annotation; ISS sequence or structural similarity

Catalysis of the reaction: an adenosine in mRNA + S-adenosyl-L-methionine = an N(6)-methyladenosine in mRNA + H+ + S-adenosyl-L-homocysteine. This activity is the methylation of adenines in mRNA with the consensus sequence RRACH, where R is a purine, and H is C, A, or U.

Genes annotated directly (4):
- METTL14 (methyltransferase 14, N6-adenosine-methyltransferase non-catalytic subunit): enables, ISS; IEA
- METTL3 (methyltransferase 3, N6-adenosine-methyltransferase complex catalytic subunit): enables, IEA; IBA
- HPD (4-hydroxyphenylpyruvate dioxygenase): enables, IEA; ISS
- METTL16 (methyltransferase 16, RNA N6-adenosine): enables, IEA; IBA

Shown not to apply (1):
- METTL14 : enables, ISS

Identifier: GO:0001734
Synonyms: mRNA (N6-adenosine)-methyltransferase activity
Parent terms: is a mRNA methyltransferase activity
